Organism: Homo sapiens
Source: Harmonizome dataset GeneRIF Biological Term Annotations
Set type: biological term
Association: gene-biological term associations from literature-supported statements describing functions of genes
Measurement: association by literature curation

Genes (49):
- CDKN2B (cyclin dependent kinase inhibitor 2B)
- COL9A2 (collagen type IX alpha 2 chain)
- EXT1 (exostosin glycosyltransferase 1)
- APOC2 (apolipoprotein C2)
- GFAP (glial fibrillary acidic protein)
- TNC (tenascin C)
- PSEN1 (presenilin 1)
- MBP (myelin basic protein)
- VWF (von Willebrand factor)
- SNCA (synuclein alpha)
- COL9A3 (collagen type IX alpha 3 chain)
- SOD1 (superoxide dismutase 1)
- MMP1 (matrix metallopeptidase 1)
- TP53 (tumor protein p53)
- APCS (amyloid P component, serum)
- ITGB1 (integrin subunit beta 1)
- APOE (apolipoprotein E)
- TTR (transthyretin)
- PCOLCE (procollagen C-endopeptidase enhancer)
- PRNP (prion protein (Kanno blood group))
- PABPN1 (poly(A) binding protein nuclear 1)
- MRC2 (mannose receptor C-type 2)
- CD36 (CD36 molecule (CD36 blood group))
- CDKN1B (cyclin dependent kinase inhibitor 1B)
- PMEL (premelanosome protein)
- HTT (huntingtin)
- LYVE1 (lymphatic vessel endothelial hyaluronan receptor 1)
- YWHAZ (tyrosine 3-monooxygenase/tryptophan 5-monooxygenase activation protein zeta)
- CDKN1A (cyclin dependent kinase inhibitor 1A)
- F2R (coagulation factor II thrombin receptor)
- GP6 (glycoprotein VI platelet)
- TTBK1 (tau tubulin kinase 1)
- MAPT (microtubule associated protein tau)
- HTRA1 (HtrA serine peptidase 1)
- ITGA11 (integrin subunit alpha 11)
- SYP (synaptophysin)
- INS (insulin)
- S100A9 (S100 calcium binding protein A9)
- COL1A1 (collagen type I alpha 1 chain)
- NOX1 (NADPH oxidase 1)
- MMP14 (matrix metallopeptidase 14)
- ATXN3 (ataxin 3)
- DDR2 (discoidin domain receptor tyrosine kinase 2)
- ITGA2 (integrin subunit alpha 2)
- CRYAB (crystallin alpha B)
- ACP3 (acid phosphatase 3)
- FN1 (fibronectin 1)
- HSPA8 (heat shock protein family A (Hsp70) member 8)
- APP (amyloid beta precursor protein)

Gene list: fibrillar
